microRNA set: GO0048343 paraxial mesodermal cell fate commitment
Species: Mus musculus
Database: miEAA, miRWalk GO mature

microRNAs (2):
- mmu-miR-16-5p
- mmu-miR-15a-5p
